ZNF532 (zinc finger protein 532)
Homo sapiens, ChEA3 tissue library, other lower GI

Content: genes co-expressed with the factor in samples of this tissue

Co-expressed genes (300):
TP53BP1, YLPM1, YEATS2, ARHGAP21, SETD5, ADGRA3, CDH11, NRP1, KDM5B, PAM, VPS13B, RNF144A, RAB11FIP1P1, AC109631.1, ADNP, DOCK1, TCF12, LAMA2, TSHZ3, KIDINS220, SEMA5A, FAM186B, CACHD1, DDHD1, ACACA,
TASOR2, STARD9, TSC1, KMT2A, KIAA0753, ATXN1, NSD1, TTC3, USP34, RHOBTB1, MRTFB, SMARCA2, RP11-379F4.1, PRKD1, GPRASP1, WDR19, PCDHGC5, MAP3K4, PLEKHA5, USP17L7, CPED1, FOCAD, SEC31A, HYDIN2, WFDC12,
INVS, RBM5, TNKS, AC004824.1, AC004824.2, EPG5, TIGD1, PTPRM, APBB2, UBR5, PSMD10P1, SIMC1, TAS2R3, ZBTB40, NF1, TUSC3, MACF1, POGZ, SNCAIP, XAF1, AC124312.1, OSBPL9, ANKRD17, RP11-317B17.4, SHOC1,
ZNF333, UBE2CP1, CPLANE1, DZIP1, ZFYVE9, TUBB8P1, WDR27, TTL, SCAF8, XXBAC-B562F10.11, NUP98, ABI2, SYNE1, ASH1L, CLASP1, CDK13, NOTCH2, ELP1, CHD8, PBX1, EIF4G3, CCDC172, PARP6, NREP, BPTF,
FAM86MP, VIM, AL138479.3, CSRNP2, FBXO15, PDGFRA, PALLD, TET2, WDFY3, ANKRD10, FLRT2, TCF4, SETD2, ZMYM4, PTPN2P2, SLFN11, ATP6V0E1P1, MARF1, SPIN1, PRICKLE2, RYK, HECTD4, LRP6, ATM, SZT2,
RP1-130L23.1, VLDLR, CTTNBP2, RNF150, NBPF10, NFX1, POGK, ATMIN, CEP170, ROBO1, HMCN1, MAP1LC3BP1, KMT2C, SIN3A, PSME4, ZNF318, IPO9, FNDC3B, FNTA, TMEM14EP, RABGAP1, XPO7, ADAM32, ARID1B, RBFOX2,
RPS29P22, IRS1, TRAPPC3L, ZNF638, RNF138P1, PRICKLE1, FREM1, DYNC2H1, CYP46A1, SUPT20H, ZNF740, HUWE1, RP11-484L7.2, RP11-182I10.2, RP11-301M17.2, RP11-453N18.1, ARHGEF12, PHB1P2, RP11-775J23.2, RP11-749H20.3, VCAN, GTF2I, RP1-37M3.8, TRIP12, CLDN20,
DDX18P5, DDX42, BRD10, RP11-351O1.4, MGA, RP11-631M21.7, ARHGAP28, TNRC6A, PHC1, AC006994.1, TSPYL5, AC104058.1, ZSCAN26, ZBTB20, RP11-539G18.1, HECTD1, ZNF623, GDF7, HSPA8, RP11-631M6.3, HRNR, TTC28, NUP160, RP11-95J11.1, ATP2B4,
GADL1, INTS3, SPATA31F1, RP11-108A14.2, PRKDC, EIF4G2, ADAMTS9, WDR48, THADA, CLN5, CCDC169, MYCBP2, JAK1, FBXO38, RP11-809N8.6, WDR11, ICE1, RP11-712B9.6, MBD5, TECRL, MON2, TAS2R30, AP004289.1, RABEP1, PTPRG,
NSMAF, TBC1D5, RP11-75A9.3, EFHC1, ZNF286A, KIAA0825, ZNF516, RP11-329J18.4, B4GALNT2, RP11-677M14.6, RPL23AP50, ZNF436, PKD2, RP11-373N22.4, CKAP5, RP11-157K17.5, MIA3, LRFN5, RP11-274J7.3, ARNT, MDN1, TRPS1, RP11-281O15.2, RIC1, VWA8,
MARK2P8, MAP3K12, AC131263.1, RIMBP3, STAT2, FAN1, NECTIN4-AS1, RP11-432B6.1, PRDX3P4, CYB5R4, RP11-220I1.4, SPG11, CBLB, FCRL5, PCM1, RP11-315D13.1, ERCC6L2, PIK3C3, SACK1A, AC002400.1, ANKRD28, AC024560.3, INPP5F, PCNX4, ZBED6,
ENPP7P12, RP11-201O14.2, LHFPL5, ARL4AP1, GIT2, ZNF621, SMG1, AC004945.1, QSER1, ATF7IP, PCDHGB3, MYO9A, ECPAS, ZNF445, WASH5P, CTD-2561J22.3, PSD3, RP11-39E3.5, ARID2, DENND5A, NCBP1, TPP2, ARIH1, IGF1R, TPRXL
